polysaccharide localization
Mus musculus, Gene Ontology annotations

Any process in which a polysaccharide is transported to, or maintained in, a specific location.

Identifier: GO:0033037
Synonyms: polysaccharide localisation
Parent terms: is a macromolecule localization
Child terms with annotated genes: polysaccharide transport (1)
Aspect: biological process
Evidence codes: IMP mutant phenotype

Genes annotated directly (1):
- Chst11 (carbohydrate sulfotransferase 11): acts upstream of or within, IMP (occurs in cartilage) PMID:16079159

Further genes annotated to more specific terms (1):
Smpd3
